NONHSAG015007
Homo sapiens, miEAA, NPInter precursor

microRNAs (5):
hsa-mir-216b, hsa-mir-181d, hsa-mir-448, hsa-mir-206, hsa-mir-181c
